Organism: Rattus norvegicus
Source: Gene Ontology annotations
Aspect: biological process
Evidence codes: IEP expression pattern

Genes annotated directly (3):
- Nos3 (nitric oxide synthase 3): involved in, IEP PMID:28979692
- Sod2 (superoxide dismutase 2): involved in, IEP PMID:20037191
- Tjp1 (tight junction protein 1): involved in, IEP PMID:20137299

Further genes annotated to more specific terms (4):
Myog, Pgm1, Ascl1, Esr2

GO term: response to magnetism
Any process that results in a change in state or activity of a cell or an organism (in terms of movement, secretion, enzyme production, gene expression, etc.) as a result of a magnetic stimulus.
Identifier: GO:0071000
Synonyms: response to magnetic stimulus
Parent terms: is a response to abiotic stimulus
Child terms with annotated genes: cellular response to magnetism (4)
